Gene set: FOXJ2 human tf ARCHS4 coexpression
Species: Homo sapiens
Database: Enrichr library ARCHS4 TFs Coexp
Set type: genes whose expression correlates most with the named gene across public RNA-seq samples
Resource: http://amp.pharm.mssm.edu/archs4

Genes (299):
ADCY7, MCL1, STAT6, ADGRE5, NLRP1, SRRM2, RNF10, MEF2D, RPSAP61, RPL9P7, YPEL3, GRK2, LDB1, TRAPPC10, PRKCD, HNRNPH3, AC093826.1, MBD6, TMEM63A, CIPC, TMEM127, SIK3, FAM53B, TREML3P, MBNL1,
FAM89A, GMIP, ATXN1L, RPL13AP5, PLEKHG3, ANKRD52, LENG8, RPL36AL, IPO13, PSD4, ATXN7, PIK3CD, SDF4, SF1, MAPKAPK2, MAP3K3, MLXIP, MAN2A2, ZNF710, MYO18A, RNPEPL1, ATP2A3, KMT2D, RPL23AP14, GNAI2,
ABTB1, EML3, CTBS, POLR2J4, TCF7, RPL10AP1, RIN3, EZH1, FMNL1, RPL23AP94, TAGAP, RAB5B, CTB-133G6.1, BCL9L, RP11-7F17.1, SLC10A5, DNAJC30, TXNIP, UBASH3A, RASAL3, MPRIP, RP11-85G20.2, PBXIP1, RPL12P13, MTHFSD,
WNK1, CAMTA2, ERMAP, AKNA, MPHOSPH9, MYH9, CSNK1D, RAI1, TLE5, WAS, VSIR, MARK2, CTB-79E8.3, CTDSP1, SMAP2, ARRDC2, MYO1F, AC009474.2, MAP4K2, WDTC1, DYSF, ATL2, RASGRP2, MINK1, MBD1,
SKI, PRKACA, KIAA0232, ARHGAP30, PTPRJ, FGD3, TGFB1, NBEAL2, CYTH1, RPS29, ELMO2, GPSM3, ARHGAP27, HDAC7, RPL36AP43, CPSF7, PBX2, CRTC2, SUN2, FOXO4, SMCR8, AL596220.1, UBAP1, JADE2, TSC22D4,
ZNF865, NHSL2, ZNF592, BCL2L2, CRTC3, PHF2, ULK1, TGOLN2, ERCC6L2, ARHGEF1, RPL23AP93, RPS23P7, PIK3CB, HNRNPUL1, ARHGEF18, FBRS, TBCAP1, TLN1, RPSAP44, RP11-188I24.1, VWA8, ADD1, BCL6, SH3BP5L, DNASE1L1,
MLLT6, ISY1-RAB43, NCOR2, KLF3, SCGB2A1, RP11-606M12.1, THAP11, DENND4B, SMARCA2, GNB5, RP11-214N15.5, MKNK2, MYADM, MAP7D1, KDM6B, ANAPC2, USP19, RP11-941H19.1, TPT1P12, RP1-159A19.3, ANXA11, RPS28P7, AC017080.1, SRCAP, ARHGAP4,
STK40, WDR26, RP11-156G14.6, RP11-452G18.2, EHBP1L1, RIPOR1, GLUD2, LRP10, RAPGEF1, VPS11, UXS1, SMG1P7, YBX3, WIPF1, PPP1R9B, STIM1, CTDSP2, HMGN1P10, IGHVII-20-3, ZYX, TMX4, KIAA0319, FURIN, SEC14L1, RPS23P1,
SSH2, RNF166, QRSL1P3, TYK2, CTDNEP1, RPL23AP12, WWP2, EVI2B, RP11-83J16.1, TECPR2, CALCOCO1, TTLL3, AL162151.3, ANK1, PLCB2, PXN, SBNO2, FBXL15, SETD1B, ITM2B, CSTL1, MAX, TAB2, RP11-108B14.4, CTA-242H14.1,
DIAPH1, LYN, MAF1, ZZEF1, SFMBT2, MSN, CTC-448F2.3, RBM38, LY9, NATD1, ZBTB7B, DNM2, CDC42EP2, AP5B1, BTG2, MARF1, ARHGAP45, BMP2K, FAM78A, CIC, SUSD6, NLRC5, RARA, DUT, MOB3A,
RP4-631H13.6, LRCH4, LMF1, IL17RA, RASA3, R3HDM4, RPL7AP33, EID1, PPIG, MYO9B, ATG2A, EIF2AK1, HNRNPA1P45, KDM2A, AC007365.4, PER1, ZDHHC18, TLR5, GTPBP1, HLA-E, PACS1, PPP1R18, ZNF709, RP11-298I3.5, EIF3K,
CCDC69, RP1-199J3.5, RPL36AP15, SIGIRR, RP11-218F4.2, ARAP1, TRAK2, CTD-2666L21.3, SH3BP1, AC007387.2, OXLD1, MFN2, SLC38A12, RPS4XP1, STAT5B, RELA, KLF13, KMT2B, RP11-478C6.4, SRPK2, PPP6R1, KLF2, RP11-269M20.1, ARRB2
